Set: Cardiac Troponin-T levels
Species: Homo sapiens
Database: Harmonizome dataset GWAS Catalog SNP-Phenotype Associations
Description: Is a quatification of cardiac troponin T, typically measured in blood. Cardiac troponin T measurements are used as a marker of cardiac muscle damage and used in the diagnosis of myocardial infarction. (Experimental Factor Ontology, EFO_0005043)
Link: https://www.ebi.ac.uk/gwas/search?query=Cardiac Troponin-T levels
Set type: phenotype
Association: gene-phenotype associations by manual GWAS curation
Measurement: genetic association by data aggregation from genome-wide association and other genetic association studies

Genes (8):
LOC101926892 TNNT2 NTM ATP6V1C2 NUGGC LOC100507053 BCL2 DLGAP1
